Organism: Homo sapiens
Source: miEAA, miRBase Chromosomes precursor

microRNAs (96):
hsa-mir-4443 hsa-mir-5688 hsa-mir-4787 hsa-mir-4445 hsa-mir-711 hsa-mir-28 hsa-mir-548aq hsa-mir-544b hsa-mir-5787 hsa-mir-5002 hsa-mir-6825 hsa-mir-1248 hsa-mir-3136 hsa-mir-4795 hsa-mir-548ay hsa-mir-4793 hsa-mir-12124 hsa-mir-548ab hsa-mir-885 hsa-mir-6826 hsa-mir-425 hsa-mir-5704 hsa-mir-3135a hsa-mir-6829 hsa-mir-3919
hsa-mir-944 hsa-mir-5588 hsa-mir-26a-1 hsa-mir-3923 hsa-mir-563 hsa-mir-466 hsa-mir-9900 hsa-mir-5186 hsa-mir-138-1 hsa-mir-4444-2 hsa-mir-6822 hsa-mir-4788 hsa-mir-4446 hsa-mir-4797 hsa-mir-568 hsa-mir-548i-1 hsa-mir-4273 hsa-mir-1324 hsa-mir-8060 hsa-mir-8064 hsa-mir-12127 hsa-mir-4447 hsa-mir-6529 hsa-mir-6827 hsa-mir-7110
hsa-mir-16-2 hsa-mir-4789 hsa-mir-8076 hsa-mir-5193 hsa-mir-2115 hsa-mir-3134 hsa-mir-3921 hsa-mir-7976 hsa-mir-569 hsa-mir-6083 hsa-mir-15b hsa-mir-128-2 hsa-mir-4448 hsa-mir-3938 hsa-mir-5682 hsa-mir-564 hsa-mir-6823 hsa-mir-6828 hsa-mir-3137 hsa-mir-548bb hsa-mir-135a-1 hsa-mir-567 hsa-mir-378b hsa-mir-922 hsa-mir-4791
hsa-mir-1284 hsa-mir-4270 hsa-mir-4796 hsa-mir-570 hsa-mir-4272 hsa-mir-6824 hsa-let-7g hsa-mir-6872 hsa-mir-1226 hsa-mir-551b hsa-mir-1224 hsa-mir-4790 hsa-mir-4442 hsa-mir-191 hsa-mir-198 hsa-mir-3714 hsa-mir-4271 hsa-mir-5092 hsa-mir-1263 hsa-mir-7977 hsa-mir-6890

microRNA set: Chromosome 3
